# ERF (ETS2 repressor factor)

Organism: Homo sapiens
Source: ChEA3 tissue library, other lower GI
Content: genes co-expressed with the factor in samples of this tissue

Co-expressed genes (300):
TRAF7, PPP1R12C, TSC22D4, PRKACA, MGRN1, CIC, KDM6B, PDLIM7, ARHGAP1, PTMS, CDC42EP1, GAA, CYB5R3, CIZ1, NCOR2, TAB1, SLC39A13, HPS1, DBN1, KHSRP, GIT1, SETD1A, CNOT3, OTUD5, DAPK3,
PKN1, REXO1, ATN1, ZDHHC8, SCAF1, TMEM94, CTB-50L17.10, CHERP, ULK1, LRRC14, MBOAT7, RARA, AGPAT1, SH3GL1, MLF2, POFUT2, LGALS3BP, SDF4, TNFSF12, MED15, TP53I11, PHF1, MXD4, MBD6, AHDC1,
USP20, RAB5C, FBRS, SGSH, SOX12, SEPTIN9, SRF, AEBP1, DLGAP4, MEF2D, NCKAP5L, MAP7D1, FBLIM1, CSNK1G2, THRA, SZRD1, BAG6, ZNF358, NSMF, GRINA, PPP6R1, SORBS3, SP2, BRAT1, BTBD2,
MEIS3, LMNA, WIZ, PLPPR2, GSK3A, CALM3, RAB11B, NPEPL1, DGCR2, OAF, KLF16, TCF3, CSK, NRSN2, AP2M1, LMF2, NRBP1, ATF4, CORO6, CENPT, VEGFB, PTBP1, TEAD3, LIMS2, STRN4,
SCAP, PACS1, PLD3, NUMBL, PSD, NLGN2, NDUFV1, ARHGDIA, ZYX, SCARF2, PTPN23, RXRB, KRABD3, TRIP10, LTBP3, DCTN2, CLPTM1, PFN1, STARD3, CAPZB, CTBP1, EEIG1, MAN2B1, USF2, OGFR,
PRKCSH, ADAMTS10, FSCN1, FAAP100, GNL1, GTPBP6, RUSC2, TMEM250, PBXIP1, PIP5K1C, MIDN, BAP1, SLC25A6, EFEMP2, SLC9A1, SETD1B, TLE5, NECTIN2, CTIF, TAMALIN, PDLIM1, PCGF2, MYADM, PDK2, OSBPL5,
RNF44, SAMD1, UBE2I, TMEM259, NACC1, ZFAND3, GDI1, EHD2, PRR12, ATG9A, AGAP3, COL6A2, TMEM129, IDUA, GNAI2, ARF1, MARK4, PXN, EVI5L, SLC12A4, BCL3, BCAR1, CD99, ADGRA2, BMP1,
MTA1, RTL8C, RNF40, C11orf24, SYDE1, HDAC5, LTBP4, HCFC1, IQSEC2, CFL1, PPP5C, FKBP8, SMPD4, MYL9, RAVER1, GNAO1, CASKIN2, SMTN, RHOT2, ZNF777, MYPOP, MAPKAPK2, RAD23A, ZER1, STX4,
MYO1C, ABHD17A, KLHDC3, MAPK7, CARM1, GPSM1, EMD, OAZ1, PRCC, RHBDF1, ADAMTS7, LAMB2, MXRA8, ZNF362, NDOR1, ARAF, SCYL1, NOTCH3, BCL9L, GPR153, INTS15, RCN3, TFE3, CRTC2, GLMP,
KLHDC8B, CTDSP1, SIGMAR1, TPM2, BRSK1, PGAP3, SNX8, RNF187, SF3A2, HNRNPUL1, PSKH1, PKD1, PLD2, EBF4, ERAL1, TNPO2, CLIP2, SSBP3, BAX, MEGF8, IQSEC1, GATAD2A, ABCA2, HIC1, NOP53,
LZTS2, NFIX, NUCB1, TSPAN9, ADGRL1, TRIP6, GIGYF1, CAMTA2, RGMA, CST3, IER5L, PHETA1, TAF6, SHC2, BIN1, MAP2K7, COMT, MAPK3, PRRC2A, COL6A1, STX5, FLOT1, PPARD, RBCK1, NCLN,
BGN, PRPF19, ROGDI, CDC25B, PIK3R2, SLC2A4RG, RIPOR1, SCARA3, FHOD1, PLXNB2, PXDC1, MLXIP, LHPP, CCDC97, MLLT1, CAVIN1, SHISA5, ACAP3, RING1, NELFB, PPP1R18, CDC42EP4, IFFO1, FHIP2B, ZC3H18
